# exon-exon junction complex

Organism: Schizosaccharomyces pombe
Source: Gene Ontology annotations
Aspect: cellular component
Evidence codes: EXP inferred from experiment; IBA biological aspect of ancestor; IEA electronic annotation; IPI physical interaction

A multi-subunit complex deposited by the spliceosome upstream of messenger RNA exon-exon junctions. The exon-exon junction complex provides a binding platform for factors involved in mRNA export and nonsense-mediated mRNA decay.

Genes annotated directly (6):
- fal1 (ATP-dependent RNA helicase): part of, EXP PMID:27365210
- mnh1 (protein mago nashi): part of, EXP PMID:27365210; IEA
- mni1 (protein mni1): part of, IBA
- rbm8 (RNA-binding protein): part of, IPI with rns1 PMID:27365210; IBA
- rns1 (exon junction complex associated RNA-binding protein Rns1): part of, EXP PMID:27365210
- upf2 (nonsense-mediated decay protein Upf2): part of, IBA

Identifier: GO:0035145
Synonyms: EJC; exon junction complex
Parent terms: is a nuclear protein-containing complex
Child terms with annotated genes: exon-exon junction subcomplex mago-y14 (1)
